Organism: Homo sapiens
Source: miEAA, NPInter mature

microRNAs (17):
hsa-miR-6088, hsa-miR-199a-5p, hsa-miR-3139, hsa-miR-28-3p, hsa-miR-708-3p, hsa-miR-125b-5p, hsa-miR-185-3p, hsa-miR-4770, hsa-miR-296-3p, hsa-miR-4319, hsa-miR-423-5p, hsa-miR-125a-3p, hsa-miR-3184-3p, hsa-miR-199b-5p, hsa-miR-143-3p, hsa-miR-10b-3p, hsa-miR-10a-3p

microRNA set: PHYKPL
